Organism: Xenopus laevis
Source: Gene Ontology annotations
Aspect: biological process
Evidence codes: IEA electronic annotation

Genes annotated directly (1):
- urad.L (ureidoimidazoline (2-oxo-4-hydroxy-4-carboxy-5-) decarboxylase L homeolog): acts upstream of or within, IEA

Further genes annotated to more specific terms (2):
allc.L, XB5950266.L

GO term: allantoin metabolic process
The chemical reactions and pathways involving allantoin, (2,5-dioxo-4-imidazolidinyl)urea, an intermediate or end product of purine catabolism.
Identifier: GO:0000255
Synonyms: allantoin metabolism
Parent terms: is a metabolic process
Child terms with annotated genes: allantoin catabolic process (2)
